Organism: Xenopus tropicalis
Source: Alliance of Genome Resources disease annotations
Evidence codes: IEA electronic annotation

Associated genes (1):
- lct.2 (lactase, gene 2): implicated via orthology, IEA based on LCT (Hsa)

Disease: congenital lactase deficiency
A carbohydrate metabolic disorder characterized by watery diarrhea in infants fed with breast milk or other lactose-containing formulas that has material basis in homozygous or compound heterozygous mutation in LCT on chromosome 2q21.3.
Identifier: DOID:0111646
Synonyms: CLD; congenital alactasia; congenital alactasia syndrome; congenital lactose intolerance; congenital lactose malabsorption; disaccharide Intolerance II
Parent terms: is a autosomal recessive disease; is a physical disorder; is a carbohydrate metabolic disorder
